BICRA (BRD4 interacting chromatin remodeling complex associated protein) (part 1 of 2)
Homo sapiens, TFLink, small- and large-scale evidence

Targets (5506):
SEMA3D SATB1 NDRG1 MAP2K5 SYT17 SLC26A11 GORASP2 CAP1 PPP1CC CDC42BPG RAN GRK5 WDR18 WRAP53 DRG2 ZNF407 CD101 GFI1B FH RUBCN DACH1 KIAA0930 NUB1 RPS10-NUDT3 C3orf49
ATP13A4 TERF2 PARL NSMCE1 GABARAPL1 SLC9B1 NIBAN3 HCAR3 SLC38A12 GIPC1 ZBTB7A HSPE1-MOB4 ZNF106 S100A2 TNNT1 CIMIP5 ARL2BP SLC43A2 UBE3A EXOC3L1 HNRNPK YTHDF3 WDR41 ZSCAN21 CEP128
TMEM266 EOGT CHAC1 S1PR4 RGS3 ILDR2 PARK7 ACP1 COQ5 ADAP1 FBXL20 USB1 RASSF5 PFDN4 PYGO2 POPDC1 PKN1 MRPS24 ACTMAP RASSF3 GAPDH PHACTR1 RUFY1 DBI LUC7L
HIRIP3 MTERF1 CENPV NPR1 IFT46 LRG1 PPP2R3B C1orf105 ANAPC13 PDS5B NEK8 SHKBP1 SPART FAF2 CNR2 GK CTC1 GADD45B MAN2A1 USF1 ANP32E YWHAH PHLDB1 RAB32 SGTA
DNAH10 SSH3 SMAD6 SCYL3 TACC1 RGS19 ITGA2B CDYL CCDC63 LDLRAD4 TMCO6 SLA BCL9L FBXO2 AQP6 BCL2L13 PSTPIP1 H2AC18 PARP4 CXCR3 ATP5PF UBE2F ANXA4 AEBP2 DCLRE1A
HSPD1 ZNF174 SF1 TRMT1 CHIT1 USO1 CGRRF1 NCAM2 TRMT44 ABHD13 KSR1 PWWP3A TSKU TAB1 MEF2C FES PWP1 CLUL1 ECHS1 MXD1 SYNRG S100P CLDN6 IRAG2 ICAM1
DPYS KLRG1 INPP5A WDR49 HERPUD2 DNPEP MGAT4B RHOQ GOT2 RBL1 EEF1D ZKSCAN8 IL31RA FAM171A2 BCKDK PBX2 EEF1A1 UGP2 SLC4A1AP LY75 DCUN1D5 EDEM1 PIK3CD KLRK1 DDIAS
SLC33A1 ARHGAP1 TTLL11 LTC4S ERMN ATE1 LPIN2 HEMK1 H2BC26 CLYBL RPL3 RMND5A ANAPC2 RAB26 ZNF596 RAP1B HNRNPDL FGF9 PTPN7 CCDC9B DKK2 CNOT4 NAB1 PRCP VRK1
POLI RAB13 EIF2D VSIG10 EPHX1 PFN1 LGI4 MSL2 PRRG2 LIMCH1 ZNF703 SLC24A1 PRSS27 ZNF580 C1orf52 NPEPL1 ADSS2 PCMT1 DCTD INO80 GPR141 NAB2 IRF9 GAREM1 HSF2BP
GPR108 RIPK2 RBM26 DNTTIP2 TRADD TIFA PAK1 EPB41L4B TSC22D2 SIAH2 COMTD1 INAVA SEL1L3 SNX17 EIF1B ORMDL1 LRP10 KAT6B EEF2 PCNX3 LHX2 ST6GALNAC2 SRRT AANAT DYRK4
ST3GAL2 SEC22C LRRC58 RPL11 LGALS2 SH3GL1 PTBP1 SLC75A1 AMZ2 FMC1 RINT1 XPO1 PBK HACL1 NUP85 VSIG10L UBR7 ODAD3 RSRP1 CA13 SENP3 TAF4 INO80B-WBP1 IL4I1 TBL1X
TGM2 ZAR1L ABTB1 PPP2CB ZSCAN18 LRP6 NNT FZD5 TTC7B THADA USP7 HJV PRR14L FNDC3B TOP3B RPL39 TMEM147 MICOS13 SNRNP27 SNX16 ADD3 SH3TC1 SH3BP5L ARHGAP45 ZFAT
RABEPK SH3BP5 ARHGEF7 RGL2 FBXW2 CCND1 ACHE ERI2 PCCA EXO1 LAMTOR5 RAB11B EMILIN2 MICALL1 PLOD3 ESS2 MATK COPB1 NOL11 PTPN6 NMNAT1 NSMCE4A SAXO5 PAX6 RPS15A
RUNX3 TBC1D4 AVPR2 AGER DCTPP1 HNRNPH3 UBE2I RAD51D CLMN WWOX SEPSECS EXOSC6 PHF7 RPL18 TFRC MAST1 TEAD3 G6PD MAP4K3 PSMA1 CERCAM C15orf61 CSTB ALAS1 LRRC56
CFAP107 STK24 ZNF506 MYO18A TMEM183A MRPL9 GNAI2 NEIL3 ARRB1 GDI1 FOSB DUSP10 ATOH8 SLC26A6 PDE5A POM121L2 KIF20B ELK4 APP SPIRE2 UNC119 ELP5 IRX5 RBM4B M1AP
RPS18 COL27A1 CHMP7 ZNF576 PRKRA STX16-NPEPL1 FXYD5 NELFA URB1 CCDC102A TARS2 USP47 LIN37 GNAS C5orf24 PPP4R2 CCDC137 ATP11B MAN1A2 TASOR GABPA PYCARD GSAP MPG ALKBH7
UQCC1 TTC21B G2E3 ABCB9 SCLT1 SREK1IP1 MND1 SLC6A6 P2RY6 PPFIA3 ENC1 ATL3 KDM2A CRADD SH2B3 DUSP2 L3MBTL3 EMP1 LAMTOR1 KLF10 GAK MLX HNRNPD TMEM116 MKKS
TOP1 MTFR2 RSAD1 CYTH4 GBA1 TMEM120A ZC3H6 IGHMBP2 EIF4E3 SCAMP4 ERBIN ENTREP3 CCR1 KLHDC8B WDR70 ZNF775 SMTN RAB3A ADGRB3 FOXP1 SMARCD2 ZNF114 NUDT19 EXOC7 ADAM11
RERG BCL2L11 CAPS2 AMIGO2 EPHB1 TBL1XR1 NPM3 SLC38A2 PACC1 NMT1 CAPRIN2 EIF1 CNNM4 FAT3 ZNF581 PEX13 BAALC SETD1A RPP21 SNRPN NDUFA6 NBN CSNK2A1 ADAT3 CYRIB
ZNF398 SIAH1 TMEM230 RCC2 H2BC14 UBR5 FXYD6 MPLKIP MAPKAPK3 NAPEPLD NES U2AF2 PAFAH2 STT3B SPATA2 KIF18B POC1A CEBPB ACAP2 APBB2 LPCAT3 KLC4 NIPBL KDM5C AMN1
IKBKE HECTD1 SDHAF1 AP4M1 TM9SF3 CCDC15 PPARD MYL6 ARHGAP11B EFNA5 DOCK10 GALNT11 PPM1J NETO2 CENPH FGF8 RAP2A ZC3H10 FOXJ3 RAD9A TAP2 RPTOR DET1 PCNX1 RNF227
ZNF408 DQX1 PIGL COMT BRF2 KLC2 GRK2 LLGL2 ERBB3 TBC1D1 ZNF148 ARRDC2 ESPNL NUP43 JKAMP GDPGP1 PIAS2 ABCD1 TNFAIP3 RBM15 FBXO41 IFI16 ZBTB9 ABRAXAS1 MTMR9
C19orf53 MYCBP2 WDR45B CEP120 DPCD PRR34 FYTTD1 DISP3 AGBL5 MYEOV CDCP2 MMP19 TAGLN2 UBE2H B3GNT5 HTR7 MIS18BP1 LANCL2 BCL11A RPL27 ALDH3B1 CENPU CEACAM21 PPIH RNASE11
ATP5MG SIRT7 NGLY1 PLEC SLC16A3 DCUN1D1 SEMA6A MBNL1 NUP54 GABARAP TUBB ABCG1 CORO1A ZFYVE9 NDUFA10 CNOT8 RUFY4 FAF1 PUDP NCR3LG1 DDX23 CDC25B CFP HDAC10 SLC39A8
SLC66A1 PIP4P2 P4HTM BCL7C AP3D1 ATMIN MRPL19 HERC6 ARID3A STAM2 PSME3 MTHFS UTP4 CYP51A1 MX2 TSHR NDST3 BICRAL ZBED3 LSM14B COL8A2 AFG1L PSMC4 FCRLB TRABD
NEK5 GMFB MRPS5 SLC9A5 SYCE2 NOL4L MCTS1 PRIM2 GTF3C5 CYREN UPP2 COXFA4L3 CSHL1 COL16A1 GRSF1 SMIM29 B4GALT4 PRKN SDHB ASTN2 TUBA1B UBQLN1 SPESP1 KIAA2013 ZC2HC1A
DCBLD2 CLN8 NMUR1 ISG20L2 MED15 ZNF326 DENND4A BTN2A2 AP5S1 NOL9 ITGB1 LSM5 CERS5 CHD8 C5AR1 HYCC2 LARP1 RFK PURA BANK1 COX7B KNL1 KHDC1 DCLRE1C PCDH10
H3C15 DLL3 ESCO1 VSTM2L ZC3H7B ZFP62 KIF3B TMBIM6 IMPA1 CKS2 PTPRE UCHL3 SMARCAD1 MDP1 CCSAP CPNE8 DENND2D HMGN5 FLT3LG ALG10B MOB3A ING5 FLT3 UBA1 ZDHHC4
DYRK1A FBXO16 UST AHNAK MNDA DZANK1 PTK7 SIAE PLAUR TOMM40L KRT80 CRELD1 FBXO34 TG BICD1 KLF6 IGLV3-32 GOLGA3 PMFBP1 PKMYT1 MFAP4 PRXL2C KCTD3 CCDC88A RICTOR
PAK2 CYB561A3 SUZ12 MAP6D1 B4GALT7 FAM78A H2BC4 POMP UQCRB PBX3 HEMK2 HAPSTR1 ACTG1 PIH1D2 TAF15 CCDC83 SCAMP1 FANCI TMED2 MPHOSPH9 PDLIM1 AMMECR1L PRICKLE1 CYP20A1 HMGA1
RNF19B GPR3 FERMT2 RAB27A ZCWPW2 LARP4B SMG7 VMA22 IL2RG SLX9 HNRNPA2B1 NFYB TBL3 ATF7IP RHOT1 SFMBT2 KANTR SEMA4C MICAL3 GPN3 CNTRL CDK9 FBXO24 PLXNB3 TEX2
FTCDNL1 S1PR5 TXNDC5 ZNF267 MAP3K4 NFKBIA ZNHIT1 NDC1 PPA2 BOLA3 NTMT1 PDZD9 OLA1 DNAAF3 POLD2 LONRF3 ITPR1 STAT2 SYNPO TUBB6 GINS3 ACO2 DDX47 KDM5A TXNL4A
NUDT3 TANK NFX1 SH3BP2 TRIM36 ADAMTS10 MAP3K7 PLCB3 KLC1 SPAG1 JMJD4 ATP7A ATP10A NPL NHSL1 BCL2A1 GTF2I REX1BD ATP6V1G2-DDX39B TNFRSF8 PPP1R37 NSL1 SENP1 SHLD1 LYSMD1
IER2 IFT74 ZNHIT2 DICER1 KLHL42 DTYMK DPP3 PSMB9 RBBP8 EHD1 MUC1 ADCY7 COMMD6 MRPS2 UBL4A MXI1 ARSG SP4 SPNS1 TMC6 MRPL30 LRRC59 TNKS APLF ZNF213
ZNF425 CHSY1 HNRNPAB ABCC12 MISO1 GFI1 STAP1 EARS2 NLRX1 SKIC8 BNIP3L MRPL11 FMNL1 FAM216B INPP5E KIF26B H1-5 DHFR ACADVL CCR5 STPG1 THAP10 WDFY1 ARHGAP31 TSEN54
CTDSPL FLOT1 NOG TOMM6 GNA15 SLC12A8 CHEK2 DNASE2 KLHL20 TRAFD1 ADGRA2 LRRC20 MBLAC2 LBX2 TCF3 MEIS2 STX11 UQCC6 POLR2I RCCD1 HCFC2 OPLAH ANXA2R ZNF84 EID2B
EGR2 BBS2 PRKCH ZBTB4 MEIG1 CCDC25 IL3RA CABLES1 LSM2 BNIP2 MAPK8IP2 TM2D3 STK35 PDK2 CWC27 NFKBIL1 PFKL RAB7A EIF5B GART CLTB METTL15 GINM1 NRXN1 NEDD9
TUBGCP2 NECAB3 TRPV2 MSRB1 GNL1 TOR1AIP1 B3GLCT FOSL2 NOTCH2NLA MAT2A ATAD2B SUPT4H1 YBX1 VWA8 LCP1 NUDT8 NSMAF KLF16 HDAC2 RAB22A UBXN1 BIK RPL22 DNAJC8 BPNT1
MRPL55 EEIG1 PILRA PIK3AP1 COPZ1 LRP4 INTU TMEM101 PELI3 HIF1AN ACSS2 MED22 SDK1 RPS2 PLEKHH3 SCMH1 CES1 DOC2A ALG5 CITED4 SLC12A6 PYROXD1 SRSF5 TRMT112 YAP1
SAT1 TRAPPC6B RAD23B AJUBA LHFPL2 DYNLT2 CCNK PCLAF EMC1 WAC PDIA6 LBHD1 SEMA3A SGMS1 PNPLA1 SLC35B4 MTCP1 ZNF783 ATL2 H2AC21 MAD2L1BP RPL10 ISOC1 BTBD19 FSCN3
ARHGAP4 RNF44 ARFIP1 RILP NR3C2 FAM3C JMJD1C MFNG TENT4A TMEM179B CDPF1 TREX1 EBAG9 LTB4R2 TSGA10 DPH6 TMEM248 ZNF611 SF3B4 SPIN4 CBX3 KPTN LIMD2 ZFC3H1 CD163
SLC25A30 LSP1 NAT9 CAMK1D B4GALNT1 ITGAM F12 POLR3C DHRS11 RUNX2 TPGS2 ITGAL ING2 ADGRG3 PAX5 C2 CBFA2T3 TUBGCP3 WDR83 PRRC2B LHX3 CALB2 FAR1 BTG2 MKLN1
GRK6 SQLE RAD1 NARS1 PSMD12 SNRPA DLD CAMKMT SPMIP4 H2AZ1 ARPP19 PARP2 AFF3 TNFRSF21 PBX4 PSD3 POU2F2 SPATS1 TMEM164 TVP23B RPL38 TSC22D3 TBCCD1 UBE2L3 EPHA1
FGF18 URB2 BCAP31 MPO MCF2L2 PDSS2 EXOSC3 TRHDE SLC2A1 ESYT2 PGBD5 DNAJC13 RHOF PMS1 MAP1LC3B GDF9 STXBP5 BMF IL21R CPNE1 FXYD2 FAM184A TDRD3 PDE3B AMFR
CCDC88B CYC1 ZNF736 SPTB TTC32 H3C1 ARSA MRPS31 EXOSC5 TBC1D2B TXNDC11 LMLN SPATS2 TP53I11 PRSS48 CRLF1 UBE2K NSUN4 MRPL51 BCR PCBP1 DRAP1 DNAJC11 ARG2 SNAI1
C9orf72 CREB3L1 TP53INP2 PIAS3 DOCK8 AZI2 TFDP1 DHX30 GTSF1 FBXL8 CAD NEUROG3 YDJC NDE1 MYL6B PDE2A GLS MCCD1 TEDC1 INAFM1 SEMA6B TLR5 BSCL2 LRRC63 GEM
SLC2A5 PROS1 H2BC3 ZNF768 ARFGEF1 CBX4 MT1F DECR2 SYTL1 DDX18 RASGRP2 SLC9A7 VPS52 TRIB2 PSME4 CACNA2D4 PPIL6 HSD11B1L DNAAF10 TBC1D19 ROCK2 TMEM250 CCDC38 MRPL53 ZNF77
REPIN1 ZNF143 MCL1 TMEM129 EEF1B2 SFTPD SHC4 NAT10 CARM1 CDK6 CILK1 NUMBL FKBP7 EEF1AKMT4 ZKSCAN2 ARMC12 PLK2 PRDM8 CFAP20 PPP1R21 EIF3E ELN TIPARP IFT56 PDLIM2
LYPLAL1 CIPC ERF EPS8 TSSK6 PPP3R1 SLC25A35 NSD3 C4orf36 PALS2 IL10RA NPLOC4 GCDH KCTD15 ZBTB34 SMCO4 DLEU1 XYLT1 EI24 C3 RO60 FZD1 ARL8B RTN4R REEP6
PARP9 GALNT4 RAB11FIP5 VRTN POLR3E SLC35B1 SYNPO2 TRAV39 BBS12 GMNN PLEKHM1 UPF1 NDUFS3 PTMA VPS36 EVI2A SLC30A1 PCNX2 NOL10 RPL36A-HNRNPH2 GLIS3 TRPC4AP DDB2 CCAR2 TSLIG1
PPP6R1 FITM2 TEX22 PLD3 DPP8 SH3GLB2 STK10 ZNF843 KLHL2 SPOCK1 TGM5 SATB2 GPX1 CASC3 SLC3A2 U2SURP CD55 POFUT3 GOLM2 GVQW3 BOLA1 CASK PHF10 FAM227B UCHL5
PEAK3 SAPCD2 CFL2 MAFG ANKRD36B ANKLE2 CALM3 SCN4B NUMA1 RNF115 UQCRH TIMM29 CABP1 PTPN18 CPSF7 TMEM242 BNIP1 FTO SOCS3 EXTL3 C2orf69 MTREX INO80C SYNJ2 RPS9
GLT8D2 INPP5F DLG3 NABP1 TATDN3 DBP DTL N4BP2 GSE1 MED13L GDF5 RNF149 GSN FBXO42 FIRRM ARHGEF1 SELL DBNDD1 PITPNM1 PRDM16 RBPJ RBCK1 STUM MAP3K5 TMEM229B
PPP6R2 RPAP3 PSMD5 BACH1 HES6 GET4 MAPK8IP3 KBTBD4 PTPRA SNRPD2 CISH MRPL3 BCAR1 ZNRF2 MED14 TUFM DPAGT1 DPP9 P4HA2 CYGB SIN3B SUDS3 ABCB10 EEA1 PPP1R16B
HOXA9 SMARCD1 HNRNPF VIM C1RL UTP6 ATP6V0D1 UTRN TPM3 DAP3 SPA17 CORO2B PNN CREBBP AGAP2 SMPD1 UBA2 CNN2 NAPG ATP2A3 DYNC1LI2 NUCLEOLIN POLR2D STX3 RGS9
SLC38A5 FERMT3 DNAAF19 CAMK2G M6PR AQP7 EMC9 SCGB1C2 GARS1 SGO2 GPLD1 SIK2 CDKL3 LRRK2 COX7A2 PDP2 MAPKBP1 CCDC106 RPS10 AP4B1 ADRA2B AKAP13 SYP KIAA0513 ZNF175
NEK3 TNPO1 WDR53 ADD1 RIGI BAIAP2L1 METAP1D SPON2 TNFRSF10C PPP1R3D CARMIL2 CRTC3 HOMER2 EFHD2 NEK6 UBAP2L ERCC5 IPO8 MED13 CRKL RPS14 KIAA0319L POLE2 ST3GAL4 PRPF4
AFG2A SURF1 PNO1 ATXN7L3B OMA1 CPM MC5R KRT7 PHTF2 RAB1A POLG2 ZCCHC10 RABL2B TAF3 DDX46 XRCC5 DIP2B RFESD RPL18A CFL1 CD86 USF2 HTR1A CARD19 RPS16
POLR1H RPH3AL TCF4 TRIB1 ELOVL1 POLE4 PHOSPHO1 ZNF3 PIM3 TECPR2 CD274 CPT2 UBE2Q1 RAI1 ZFAND5 AURKAIP1 MBD3 PPIL3 COMMD1 ZNF316 SMC4 IGF2BP3 UBAC2 SPATC1 LZTS3
ERCC6L2 CCR2 TUBB4B EPOR NEDD4L MRPS23 MLXIPL TPRA1 ARHGAP21 GOLIM4 OST4 C19orf48P SACK1D DNAJB11 RRP15 SPC25 IGF1 CDC42SE1 HSPA8 STRN4 ELF1 CABIN1 AGAP3 SECISBP2L RAD52
POLM EXD2 SLC25A29 IRF2BP2 EPHB3 TRMT2A OSBPL3 PITPNM2 FBXL5 P2RX5 ARK2N VMP1 HMBS DNAJC25-GNG10 EIF3F MAT2B IRF1 PRELID3B CCDC6 AHCTF1 TBX3 CMSS1 SEC62 PGM3 HSP90AB1
TESMIN CCM2 CAPN2 SPPL3 ACAD8 DOCK9 CLN6 KLHL26 NR1H3 NEK1 DDX6 KLF3 BPTF MSH3 SNAP91 LRRC37A3 SLC7A11 CDC37 ANP32A ARL6IP5 SPOCD1 POLE3 SNX10 SIRPB1 SNURF
MS4A4E PRR14 BCL3 CSGALNACT2 TLR1 FCHSD2 UBE4B CTSZ H2AC6 BEGAIN ZNF518A PPP4C LUC7L3 ARMC5 DMAC2L UNC13A FAM111A EPHB6 PHF5A UBE2V1 KCNIP3 COA6 RPL22L1 RIOK2 RPS28
NOS3 HTR5A EIF4ENIF1 ARRDC1 TXNDC9 PAM ATF6 THAP4 GSTCD OR2L5 BAP1 ITGB7 RPSA CCT6B KDM6B KCNIP2 PIK3R2 LDAH TAPT1 LACC1 MAML1 TRAF3IP3 DIAPH1 EML2 NLRP3
APH1B IKZF3 CITED2 HECW2 VRK2 C6orf47 CHRNE THEM6 BCL11B PHPT1 ZNF318 TFAP2A DNAJC25 GLIPR1 EEF1AKMT4-ECE2 ZC3H12D BTD POLR1F GARRE1 CFAP65 LSM14A ZNF689 TAL1 CD53 APC2
APOBEC3C MAML2 PLAG1 PIERCE2 GPRC5B GTF3C6 MTHFD2L TRIM22 VKORC1 HMG20A PTPN9 OLFM2 KCNK5 NR4A1 SETD5 NKD2 DUSP5 SLC39A6 FAM156A PLCB1 RPL32 NDUFS7 AZU1 SQSTM1 AGAP1
SERPINI1 DALRD3 CRTAM NEU3 IPO13 PRDX1 UPK3BL1 RRP1 WDR83OS ABCA3 WDR5 CPSF1 SHQ1 INHBA IQSEC1 POLR2G ZSCAN31 HCAR2 ACTR10 KEAP1 SLC66A2 LRRC28 NCBP2L TXN2 AK4
ARAP3 DMTF1 CREBZF NR4A2 SETDB1 SIGLECL1 NT5C2 ASIC1 CDK17 MARCHF6 DNAJB14 AKR7A2 CEP63 OTUD7B KCNH1 MBTPS2 PHF19 NOC4L RAG1 SLC4A5 DIO3 GRWD1 RHEB RAPGEF1 AP3M1
SORL1 CFD DCBLD1 R3HDM4 SYNGAP1 DENND4C NECAB2 ZBTB7C PRELID3A C6orf89 MYO1F MRPL16 DNAJC19 PCMTD2 IL23A DTNA HDAC7 HCK FAAP20 FFAR2 CIDEB HECTD2 IMPA2 GLRX2 PIPOX
MRPS27 TTC19 RPL27A AMMECR1 STX10 WDR36 HENMT1 ZNF592 THAP12 GID8 RLIM DLL1 ABCA7 DHRS1 TPD52L2 RFX1 GNAL GCN1 ABHD12 ZNF280D PFKFB3 GAS2L3 TIMM44 MADD VPS25
STIM1 PCYT1A PPIL4 TBPL1 PSMG3 HPX SCD GAB1 INTS12 LILRB1 UFL1 TSC1 FIP1L1 AMDHD2 ITGB3BP TIPIN MPZL1 ATP8B4 GPR35 SPIRE1 AP3B1 TBKBP1 TSFM ZNF800 MCM5
CLEC11A MIX23 LRRD1 CDKN2C UBC SMARCA4 CYCS SELENOM TPGS1 ZBTB35 MRPL17 AK3 EVI5L AARSD1 DENND6B RAB20 MFSD1 RAB2A XKR9 BUD31 EXT1 ATXN1 HEXIM2 ATP1B3 SPOP
ZBTB2 KCTD18 GFM2 TCHP METTL8 L3HYPDH EEIG2 SFMBT1 DRC1 FSAF1 DGKQ ACYP2 SLC36A1 SMG8 TMEM74B RCOR3 ARHGAP32 MYNN ANTXR2 GRAMD1C NOXA1 DERPC TMEM44 SCARB2 HK1
FBXW5 FGFR1 TASL SZRD1 RNF19A DPY19L1 ID2 BHLHE41 ATXN2L TSLP UTP3 WSB2 IL10RB UBE2G1 GLI1 TMEM121B GABPB1 TTC38 PUM2 CLGN NKX6-3 RHOBTB2 DCAF5 TOM1L2 ATG16L1
FAM20C ACTR2 EPB41L5 FBXO43 RPS26 CXCR4 ANKRD6 OAZ3 FRG1 OLAH FBXO5 KCTD20 OPN3 NUP62 BSG TNFRSF10B LRIG2 SMAD5 MICAL1 ODAD1 ACTR1B SF3A3 ASCC3 QTGAL MYO1G
SRF PAN2 CNBD2 OLFML3 CLIC4 BBS5 SNX33 PGD COG4 CCNL1 PRKDC RPP14 PDS5A NFE2L2 HID1 TKTL1 PHAX FAM193B GTPBP10 RFX3 UPF3A SRSF8 DDX59 SOX7 SLC33A2
PLSCR1 VPS29 LIX1 RBM19 SRA1 PDE4A FAAP24 CTSG SNRNP70 MRAS DNLZ GRIN3B TGIF1 TBC1D13 UCN2 DDHD2 INTS7 USP42 FAM187A UQCC2 ERMARD JMJD8 RPS5 DMXL2 SAXO2
CLEC2D CASKIN2 ICAM3 MYO19 DGAT2 NRP1 ATAD2 BARD1 FAM20B CCL3L1 TMEM87A P2RX1 SLC39A14 PLCG1 CLTC NKAP SLC36A3 AMDHD1 CAMTA2 SF3A2 SCAF8 EFNA3 MDM4 SUGCT TRERF1
SLC1A4 QARS1 SHISA2 ADAMTSL5 EXOC2 NBAS MOB3B CD180 ZNF569 PEX10 SON NIF3L1 RFC1 CD34 WDFY3 MOB1A PSAP TMEM143 ZBTB44 BRINP2 RNF146 PDAP1 ZNF763 MTHFD2 CFAP68
ZBTB18 HAX1 ZNF260 PROKR1 GATAD1 RASSF1 LPGAT1 KCNE1 ITGB2 NDUFA12 ACTR3 RHOC LARS2 CDK5RAP1 MRPL15 NEMP1 ZNF185 KDM3B IGLV3-19 CPVL DDX51 ARL6IP6 CCDC194 NDUFAF6 FRS2
KIFBP ZFY SUPT7L DSN1 C1R LDLR RIBC1 POLR2M MED12L ADAMDEC1 SNX9 GASK1B MAP3K7CL GMIP TPM1 VGLL4 TNFSF13 H2BC11 CDIP1 USP53 ANKRD13A ZNF710 HERC1 CIAO3 RNF141
CDC7 ZNF165 RMDN2 PER1 CYSLTR1 RAB7B SVIL CHML TOLLIP ZNF555 CISD3 LTB4R STK4 DNAJB6 RPS6KA4 PSMC3 PIGZ PBLD SLC37A1 ZC3H14 TYMP TTYH2 ZNF487 HOXA7 MAD2L1
LRRC49 HMGB2 WDR11 SPRY1 ZFAND4 EPHB4 ADD2 TPM4 H1-2 SCNM1 TSLIG3B NPR3 MIDN ITSN2 KANSL2 NDUFAF5 CUL5 CNTD1 TPP1 RAP1GAP2 VIPR1 TBCB IL10 SH3RF1 NKG7
CCL5 CAMSAP2 MMS22L AIF1 MERTK PAAT HIKESHI POLD1 TMC4 SLC39A11 PSTK CLINT1 PJVK RASIP1 PTPN22 HAT1 ATG13 PGAP4 TMEM82 SNX12 RGPD8 RTTN ZKSCAN3 PRR5L HMGN1
EP400P1 RGS18 RDH10 DHTKD1 IRF5 ALG13 USP2 EPB41 PAAF1 RPL15 SLC9A6 FSCN1 INHBE PYCR1 DDN ITLN2 ZBTB14 TIGD5 RBM22 KIF3C WHR1 PLEKHM2 EXOC3 WASHC2A C12orf76
ZYG11B NDUFS1 POLR2J3 SRRM3 TXNDC15 WDR44 MEX3C CENPS DTX3L ARL5C RAD21 TNK2 CD47 FXN SURF4 HSD17B14 SLC39A13 BASP1 DDX19B PRMT1 CRIM1 P2RY14 AP2A2 SCN8A HDGFL3
SMIM14 BYSL ZC3H4 RALGAPA1 EFL1 OGT CFDP1 KLHL7 CSAD RNF215 SYMPK BIRC2 RNF7 TOB1 SUPT20H PTTG1IP ZNF343 NSRP1 COX20 TRGV4 CASP6 DISC1 PHIP HIC1 VPS37B
SKIL MED20 CD302 ANKRD31 COX7A2L MACROH2A1 FGD6 CMIP MAPK7 RTF2 CFAP276 FKBPL PGGHG AP2B1 SRD5A1 TM9SF1 NANS CD109 NINJ2 ZNF808 KAT8 FBXO36 TRIM35 TRAIP PIGQ
LRRC23 CUX1 ARHGEF39 ZNF517 CCNG2 NRXN2 KLLN CIC SLC25A19 OLR1 INSIG1 NLRP12 SUB1 WASF1 DOCK6 ANK2 FNTA NPAS1 SAMD4A EPN2 MRPL34 LRRC41 COMMD3 DIPK2A GATA3
CD68 EIF1AD PCTP PIKFYVE MEGF8 NSUN5 SPRY2 ZNF491 RPL7A DCAF17 RASA3 CLMB ZNF25 PPP4R3B MTHFD1L CLIC1 MBD6 POFUT4 DLGAP4 RPL13A AFF4 MYLIP CDCA2 HOXB5 OTUD3
USHBP1 RARA NUDT13 DUSP12 TET2 PYCR2 RRP1B UBE2E1 H1-10 RMC1 SLC25A1 IFT20 SEZ6L MYO15B MDM2 SESN3 KLHL32 MT1E IFNGR2 CNNM2 GCNT1 ETV5 CEP170 RIN2 GPR132
IFT122 RNASEH2C LRRC27 MAPK14 PRPF40A ATRN USP44 SRP54 NDUFC2-KCTD14 RELB PHF20 ULK2 GTF2H4 SHMT2 TLR6 PIK3IP1 CPNE7 PRSS57 STC2 ATP2B1 NUDT1 CEP70 LIG4 NLRP4 MKNK2
HLX RB1CC1 SAE1 DAZAP1 PYGB DLX4 ELL3 EPC1 TAF1C IFFO1 LSM8 CTTNBP2 UBE3B SBNO2 RNF145 ITGB3 NDUFV2 CDK14 COPS7A AHI1 ARHGDIA ACRBP TUBB2A DMAC2 CD36
COP1 TDP2 ZNF707 SCAP AP3B2 TNS3 ZNF579 TMEM267 TMEM154 SMPD2 TBX6 TDP1 DEK RPP40 ZFP36L1 DTD1 CHERP TRPV3 RPS6KA1 DSCAML1 BORCS8 RYR2 MCCC1 CALCOCO2 PREX1
NFATC1 ITGA4 SMAD7 SLC25A53 STK40 DIDO1 CCDC117 RBM45 CHFR MS4A3 MRM2 BAP18 SEMA3B GNAI3 XPR1 TENT4B EML3 HCN3 ZNF263 NUF2 TNFRSF14 AARS2 PLD1 INSR TRGV5
POP4 UBR4 UBTF REXO2 RARG ERLIN1 RAMP1 SH3BP1 ZNF696 TRAM1 CHCHD7 ISLR2 DEF8 MROH1 CDC37L1 YWHAE GRINA CFAP251 ZNF511-PRAP1 ARFRP1 RBBP4 BAZ1B PIGU SYT7 ATF4
NFAT5 ARHGAP24 EPB41L3 SUCLG1 ZNF532 NFATC3 RDX DGUOK ABCA2 SLC25A37 HMOX1 PMP22 FRAT2 KCNAB2 ZNF451 PCDH1 HINT1 ALDH1A2 METTL2B GATM COPS5 PCSK7 LIN54 SNX30 NUDT5
IL34 LY6K ECE1 LGR4 ME2 THOC1 USP32 TMEM18 PINK1 E2F6 KCNH4 SIGLEC15 ESCO2 ZNF268 TRAPPC5 AP1G1 LMNB1 RBSN MAFB GMPS S1PR2 MRGBP SMIM19 KIAA0319 IGFBP3
MPHOSPH10 SEC11A IL6 CTBP2 SF3B3 KIF16B MICU2 ANKRD42 ADCK5 IQCM CST7 ALKBH2 ANGPTL2 ATG4D LRBA ASMTL ATP5MF CHGB RPS7 IDH1 HYAL3 LMO2 REL BCL2 FBXL3
PPIP5K2 SMG6 SEMA3C ORC2 NUP205 TAF9B SLC9A1 IKZF1 S100B CAMK1 ZDHHC1 GPT2 SNRPD3 ZNF521 ASB1 TBX21 FURIN TSSC4 ALG10 PPP1R42 SDE2 RIMS2 KHNYN RUNX1 AP5Z1
SLC44A1 ACTN1 DAGLA CHN2 ATP11A ABLIM3 MFSD12 CACNB4 VPS13D HOXB9 GSK3B AKAP3 OBI1 PPP1R9B PNMA1 ARL2-SNX15 ANKRD23 KCTD5 UCKL1 GLUL SH3YL1 MOB4 MAP1S PSMC3IP ZNF230
KCTD14 ASB6 EIF4A2 AKT3 KIAA1143 COQ10A SOS2 TMEM170A SPINT2 TRAV40 H2AC12 ZBTB45 IL17RD ZNF391 HINT3 FYB1 C18orf54 RERE GREB1 RAB3IL1 CENPF APOC2 MLH1 VEZF1 MAN1C1
CNIH2 SH3BGRL EIF4A1 TRPM7 RLF COPE SEC22B EIF2B4 SLC20A1 SLC25A28 GTPBP3 ISY1 TOMM40 EDC4 WARS1 PNRC1 SEMA7A RNF135 RCHY1 BANF1 INTS15 CPQ SPAG9 BEND6 RNF138
KHK PANK1 UBE2B ZC3H8 CCDC110 ZMYM3 MMP11 MYG1 KAT6A ZNF16 ADGRL1 GPR162 ARRDC3 TNRC6A TUBD1 CARS2 RBM17 LCP2 E2F3 RAB11FIP1 VPS26A OSR2 GLIPR1L2 BRWD3 SLC67A1
PREPL FAM47E LYL1 EPB41L2 TLR4 KLHL21 OXCT1 VNN3P MRPL21 DDAH2 LILRA2 DDHD1 TONSL ZYX CNOT7 POLB TBC1D8 BCL9 MTMR7 USP12 COX10 NOCT SUMO1 ESRP1 MARF1
SH3RF2 ARFGAP2 VMAC CSE1L ENGASE TNC THSD4 IL6ST WAS LILRA1 ADAT2 ARID1B OTUD5 ADRA1B FBRS IKBKG DDX49 NDUFS4 ADRM1 TLDC2 NFKB1 TTI2 SLCO3A1 KIAA1191 ICE2
GTF2H3 TSLIG3C CD8A ASXL1 CXCL2 ATP5MC2 S100A14 MIF4GD TMEM114 CGREF1 NF1 CCDC124 MRPS11 AP5M1 GET3 GTF3C3 NR2F6 QSER1 FTH1 SIK3 HSD17B6 RPS12 CLEC4G NDC80 MSH5
RPL24 GNG2 TRIM13 CLIC3 NRF1 FMO5 RFC4 METTL2A SLC7A5 ARMC6 DENND3 PARP6 PFKM DUSP11 VAV3 CLK3 WDR47 OPRL1 HIPK1 PPP6C GOSR1 ALDOA LYSMD3 ZNRF1 FHIP2A
CDKN1C TTLL7 FMO4 SGK3 DDX55 AQR MYB XRCC3 CRBN TP53I13 HMGCR CDC42EP4 CYBA MRPL13 ADAMTS17 MCRIP2 SYNE1 MROH5 TCAF2C NAA25 TSEN15 NBPF12 PLEKHG2 DHPS ZNHIT6
TMEM60 MTRES1 N4BP2L1 MTA3 FCGRT LSM4 LAPTM5 DHRSX TNRC6C BAIAP2 RNF185 RAB5IF COL23A1 PDCD6IP MRPL38 IPCEF1 NCAM1 EIF2A ZFYVE21 DDX24 CELF2 SLC25A40 COQ3 MRPL44 H4C1
